I cell disease
Homo sapiens, Enrichr library Rare Diseases AutoRIF Gene Lists

Set type: genes associated with a disease
Resource: https://amp.pharm.mssm.edu/geneshot/

Genes (197):
ABCB11, ABO, ABR, AIF1, APOD, APOE, AQP5, ARC, ARHGEF1, ASAH1, ATF6, ATP8B1, BAX, BCR, BDNF, BID, BRCA1, C2, C6, C7, CA2, CASP3, CASP8, CD14, CD164,
CD44, CD46, CDC42, CFTR, CHST6, CPM, CR1, CSK, CTH, CTLA4, CTNS, CTSA, CTSB, CTSD, CTSH, CTSK, CTSL, DAO, DIABLO, EBP, EED, EGF, ELK4, ELP1, EPCAM,
EPG5, EPM2A, ERG, F3, FAS, FASLG, FES, FGFR2, FGFR3, FGG, FOS, FYN, G6PD, GAL, GALNS, GAN, GATA2, GDNF, GJB6, GLB1, GNPTAB, GNPTG, GOT1, GPI, GTF2H1,
GZMA, GZMB, HP, HPRT1, ICAM1, IDUA, IGF1R, IGF2, IGF2R, IL10, ITCH, ITGAM, KIT, KRT12, KRT3, KY, LAMP1, LAMP2, LAPTM4B, LAPTM5, LAT, LCAT, LIF, LIPA, LMAN2L,
LPA, LSM2, LTA, M6PR, MAG, MAPK8, MBP, MCOLN1, MCOLN2, MCOLN3, MIF, MSC, MSN, MTM1, MTOR, MYO5B, MYO7A, NAGPA, NEB, NEU1, NEU2, NEU3, NEU4, NEUROG3, NOTO,
NPC1, NPC2, NSF, NUCLEOLIN, PAX5, PDCD6, PDGFB, PDGFRB, PDK1, PDPK1, PI3, PIP, PKD1, PKD2, PKD2L2, PKHD1, PMP22, POLE, POMC, POR, PRKN, PRL, PROX1, PSAP, PTER,
PTGS2, PTK2, RAB11A, RAB8A, REN, RHO, RHOA, RPE, SKIC3, SLC11A2, SLC26A3, SLC2A5, SLC4A11, SLC9A3, SMAD1, SMAD2, SMPD1, SNX14, SNX18, SOD3, SOX10, SOX4, SOX9, SP1, SQSTM1,
SRC, SRI, SRY, STX3, SUMF1, SYTL4, TACSTD2, TG, TGFBI, TLR4, TMEM163, TNF, TNFSF11, TOR1A, TRPM1, TRPV1, UBIAD1, VAMP7, VIP, VPS4B, XIAP, YAP1
